Organism: Caenorhabditis elegans
Source: WormEnrichr library GO Biological Process 2018
Set type: genes annotated to a Gene Ontology biological process

Genes (25):
Y53G8AR.9, uaf-1, rsp-4, etr-1, sup-12, asd-2, mfap-1, ZK616.1, smu-2, fox-1, unc-75, rsp-6, asd-1, exc-7, rsp-2, spn-4, Y57G11A.5, rpl-12, mbl-1, rnp-5, smu-1, rbd-1, rnp-4, rnp-8, rsp-3

Gene list: regulation of alternative mRNA splicing, via spliceosome (GO:0000381)
